Gene list: GOBP_HYPOTHALAMUS_CELL_MIGRATION
Species: Homo sapiens
Database: MSigDB 2026.2.Hs, GO biological process
Description: hypothalamus cell migration
Exact source: GO:0021855

Members (7):
PLXNA1, SEMA3E, PLXNA3, NRP2, NDNF, FOXB1, NRP1
